Curated Gene Ontology annotations of one organism
Evidence codes: EXP inferred from experiment; IDA direct assay

extracellular region (cellular component, GO:0005576)
- aimP (Protein AimP): located in, EXP PMID:28099413

latency-replication decision (biological process, GO:0098689)
- aimP: involved in, IDA PMID:28099413
- aimR (AimR transcriptional regulator): involved in, IDA PMID:28099413

Organism: Bacillus phage phi3T
